# negative regulation of viral process

Organism: Macaca mulatta
Source: Gene Ontology annotations
Aspect: biological process
Evidence codes: IEA electronic annotation

Any process that stops, prevents, or reduces the frequency, rate or extent of a multi-organism process in which a virus is a participant.

Genes annotated directly (3):
- APCS (amyloid P component, serum): involved in, IEA
- APOBEC3G (apolipoprotein B mRNA editing enzyme catalytic subunit 3G): involved in, IEA
- MBL2 (mannose binding lectin 2): involved in, IEA

Further genes annotated to more specific terms (55):
- FAM111A (FAM111 trypsin like peptidase A)
- HEXIM1 (HEXIM P-TEFb complex subunit 1)
- INPP5K (inositol polyphosphate-5-phosphatase K)
- LOC720763 (interferon-induced transmembrane protein 3-like)
- F6ZD87
- LOC697687
- BST2 (bone marrow stromal cell antigen 2)
- IFNB1 (interferon beta 1)
- CH25H (cholesterol 25-hydroxylase)
- ISG15 (ISG15 ubiquitin like modifier)
- SQSTM1 (sequestosome 1)
- TNF (tumor necrosis factor)
- APOBEC3H (apolipoprotein B mRNA editing enzyme catalytic subunit 3H)
- OASL (2'-5'-oligoadenylate synthetase like)
- AICDA (activation induced cytidine deaminase)
- TRIM15 (tripartite motif containing 15)
- PPIA (peptidylprolyl isomerase A)
- IFIT1 (interferon induced protein with tetratricopeptide repeats 1)
- ATG7 (autophagy related 7)
- ARK2N (arkadia (RNF111) N-terminal like PKA signaling regulator 2N)
- HMGA2 (high mobility group AT-hook 2)
- RSAD2 (radical S-adenosyl methionine domain containing 2)
- SLPI (secretory leukocyte peptidase inhibitor)
- APOBEC3A (apolipoprotein B mRNA editing enzyme catalytic subunit 3A)
- ISG20 (interferon stimulated exonuclease gene 20)
- MAVS (mitochondrial antiviral signaling protein)
- CCL5 (C-C motif chemokine ligand 5)
- IFI16 (interferon gamma inducible protein 16)
- PROX1 (prospero homeobox 1)
- F6ZD94
- SRPK1 (SRSF protein kinase 1)
- SRPK2 (SRSF protein kinase 2)
- RNASEL (ribonuclease L)
- STAT1 (signal transducer and activator of transcription 1)
- ZNFX1 (zinc finger NFX1-type containing 1)
- PLSCR1 (phospholipid scramblase 1)
- ILF3 (interleukin enhancer binding factor 3)
- BECN1 (beclin 1)
- PTX3 (pentraxin 3)
- UBP1 (upstream binding protein 1)
- MX1 (MX dynamin like GTPase 1)
- A0A1D5RHF9
- ZFP36 (ZFP36 ring finger protein)
- EIF2AK2 (eukaryotic translation initiation factor 2 alpha kinase 2)
- OAS2 (2'-5'-oligoadenylate synthetase 2)
- ZC3HAV1 (zinc finger CCCH-type containing, antiviral 1)
- OAS1 (2'-5'-oligoadenylate synthetase 1)
- SHFL (shiftless antiviral inhibitor of ribosomal frameshifting)
- N4BP1 (NEDD4 binding protein 1)
- APOBEC3B (apolipoprotein B mRNA editing enzyme catalytic subunit 3B)
- TRIM6 (tripartite motif containing 6)
- OAS3 (2'-5'-oligoadenylate synthetase 3)
- LARP7 (La ribonucleoprotein 7, transcriptional regulator)
- IFIT5 (interferon induced protein with tetratricopeptide repeats 5)
- TRIM5 (tripartite motif containing 5)

Identifier: GO:0048525
Parent terms: is a negative regulation of biological process; is a regulation of viral process
Regulates: negatively regulates viral process
Child terms with annotated genes: negative regulation of viral transcription (4); negative regulation by host of viral glycoprotein metabolic process (2); negative regulation of viral genome replication (46); negative regulation by virus of viral protein levels in host cell (1); negative regulation of viral life cycle (4); negative regulation of fusion of virus membrane with host plasma membrane (1); negative regulation of viral translation (1)
